MP:0000961 abnormal dorsal root ganglion morphology
Mus musculus, Enrichr library MGI Mammalian Phenotype 2017

Set type: genes associated with a phenotype

Genes (56):
- Abcd2 (ATP-binding cassette, sub-family D member 2)
- Bax (BCL2-associated X protein)
- Bdnf (brain derived neurotrophic factor)
- Cacna1s (calcium channel, voltage-dependent, L type, alpha 1S subunit)
- Cd86 (CD86 antigen)
- Dll3 (delta like canonical Notch ligand 3)
- Dst (dystonin)
- Egfr (epidermal growth factor receptor)
- Egr3 (early growth response 3)
- Erbb2 (erb-b2 receptor tyrosine kinase 2)
- Erbb3 (erb-b2 receptor tyrosine kinase 3)
- Etv1 (ets variant 1)
- Fkbp8 (FK506 binding protein 8)
- Gdap1 (ganglioside-induced differentiation-associated-protein 1)
- Glrb (glycine receptor, beta subunit)
- Hoxb13 (homeobox B13)
- Hoxb8 (homeobox B8)
- Hrk (harakiri, BCL2 interacting protein (contains only BH3 domain))
- Islr2 (immunoglobulin superfamily containing leucine-rich repeat 2)
- Kifap3 (kinesin-associated protein 3)
- Kmt2a (lysine (K)-specific methyltransferase 2A)
- Lemd2 (LEM domain containing 2)
- Lgals1 (lectin, galactose binding, soluble 1)
- Lifr (LIF receptor alpha)
- Map3k12 (mitogen-activated protein kinase kinase kinase 12)
- Psap (prosaposin)
- Ndn (necdin, MAGE family member)
- Nefl (neurofilament, light polypeptide)
- Neurog2 (neurogenin 2)
- Ngf (nerve growth factor)
- Ngfr (nerve growth factor receptor (TNFR superfamily, member 16))
- Noto (notochord homeobox)
- Npr2 (natriuretic peptide receptor 2)
- Nrg1 (neuregulin 1)
- Nrp1 (neuropilin 1)
- Ntf3 (neurotrophin 3)
- Ntf5 (neurotrophin 5)
- Numb (NUMB endocytic adaptor protein)
- Olig2 (oligodendrocyte transcription factor 2)
- Osm (oncostatin M)
- Pax3 (paired box 3)
- Pikfyve (phosphoinositide kinase, FYVE type zinc finger containing)
- Pou4f1 (POU domain, class 4, transcription factor 1)
- Pmp22 (peripheral myelin protein 22)
- Rab23 (RAB23, member RAS oncogene family)
- Sema3a (sema domain, immunoglobulin domain (Ig), short basic domain, secreted, (semaphorin) 3A)
- Shc2 (SHC (Src homology 2 domain containing) transforming protein 2)
- Slk (STE20-like kinase)
- Sox10 (SRY (sex determining region Y)-box 10)
- Traf4 (TNF receptor associated factor 4)
- Tulp3 (TUB like protein 3)
- Uchl1 (ubiquitin carboxy-terminal hydrolase L1)
- Uchl3 (ubiquitin carboxyl-terminal esterase L3 (ubiquitin thiolesterase))
- Uncx (UNC homeobox)
- Vac14 (Vac14 homolog (S. cerevisiae))
- Zic2 (zinc finger protein of the cerebellum 2)
